Pathway: BIOCARTA_ETC_PATHWAY
Species: Rattus norvegicus
Database: MSigDB C2, Enrichment Map gene sets
Note: members projected from human orthologs

Genes (10):
- Atp5f1a (ATP synthase F1 subunit alpha)
- Gpd2 (glycerol-3-phosphate dehydrogenase 2)
- Ndufa1 (NADH:ubiquinone oxidoreductase subunit A1)
- Sdha (succinate dehydrogenase complex flavoprotein subunit A)
- Sdhb (succinate dehydrogenase complex iron sulfur subunit B)
- Sdhc (succinate dehydrogenase complex subunit C)
- Sdhd (succinate dehydrogenase complex subunit D)
- Slc25a4 (solute carrier family 25 member 4)
- Slc25a5 (solute carrier family 25 member 5)
- Uqcrc1 (ubiquinol-cytochrome c reductase core protein 1)
